Organism: Homo sapiens
Source: ChEA3 tissue library, upper GI
Content: genes co-expressed with the factor in samples of this tissue

Co-expressed genes (300):
BMS1P22 TPTEP1 TRIM72 CHFR APCS ZNF891 ZC3H11D RP11-286N22.8 NXPE3 PUS7L FAM153B DDHD1 WDPCP SLC22A12 ADAM32 ZNF774 ZNF490 HLA-DQA1 CTB-161M19.2 RP11-451G4.2 OFD1P6Y FSIP2 MDM2 DNMT3L TNFRSF9
RP11-23J18.1 KLRD1 GNRHR2 FAM238A RP11-605P22.1 ACOT11 TMEM212 ACSM5 KYNU RP11-184J23.2 TBC1D8B DUXAP9 RP11-271K11.5 UGT2B4 ATP6V0D2 PCDHA4 CD99P1 HCG27 IGHVII-30-43 RP11-401E9.3 CCDC179 AF001550.9 PPP1R2 XAF1 OR6F1
AC007228.8 RPSAP65 BMS1P1 PRAC2 C3orf85 ADAMTSL3 RP11-402G3.3 SSUH2 CHMP4A RP11-407P15.1 CCND2P1 BMS1P21 CCDC196 CYP2G1P ALDH3B1 CDC50CP ANKRD62P1 TRGV3 RP11-265D19.6 TMEM45A RP11-454P7.3 OR2C3 GS1-600G8.4 ANTXRL SEC22B
ANTXRLP1 CEACAM20 DRC11L CRP AC004381.8 SFTA3 UMOD FBXO15 OOSP1 DPPA2P4 MAGEB17 REL KRTAP5-2 TRGV4 AC007389.1 RP11-157L3.6 RNY4P13 RP11-686G8.1 CFAP54 LMO7DN HHATL OR7E28P UBE2L2 RP11-335G20.7 ZNF493
RP1-283E3.4 NBPF5P RP11-132M7.2 IGHGP YWHAEP3 AKR1C8 OR5BT1P BP-2171C21.2 ANKRD20A17P RP11-702H23.2 RP11-96A1.4 SPDYE15 TRGV1 SPAAR AP005242.1 RNASE2 AC003958.1 KRT41P CTD-2285G11.1 RBMY2CP RBMY2DP LINC03124 HPD AC007272.3 DEFB109B
RP11-231I13.2 CAPN3 RP11-1036E20.7 FAM90A12 AC114737.3 PPP1R2P1 INSL6 TRBV27 PKD1L3 RBMY2BP CYP4A26P FRG2KP RP11-322E11.6 RP11-369J21.13 ACOT6 RP11-23J9.6 RP11-403I13.9 MYH2 RP13-210D15.4 AQP2 WHR1B PDZK1P1 RP11-84A14.6 LILRA3 MT1DP
RP11-193F5.4 MYOT PGBD4P3 OR5BK1P RP11-58C22.1 KRT8P47 RP11-15B24.3 RP11-645C24.4 SIGLEC22P XX-FW81066F1.2 RP3-511B24.5 GPR79P RP11-1221G12.2 AC131097.4 CTC-312O10.2 NUDT9 TMSB4XP6 RP11-141C7.5 MYBPC1 RP11-69H7.2 TRGV2 PARP4P3 ZNF765 RP11-885B4.2 OR52V1P
IMPA1P1 LDC1P AC087499.9 REG3G CLDN34 CA5B C5orf67 RP11-153M7.3 CH17-478G19.2 AC096579.13 SAA4 ACSM5P1 RP5-1173I20.1 CTD-2313N18.7 GRIFIN TRPC5OS TTN RP11-119F19.4 OR6E1P MT1CP AL450992.6 RPL32P9 AC010642.2 RP11-613H2.1 ORM1
OR8T1P RBMY2AP IGKJ2 PFN1P10 ANKRD18CP RP11-403P17.5 CTD-2547E10.6 AC018804.6 AC144568.4 DDIT4L MYLK4 OR1H1P IFITM4P RP11-12A20.11 RP11-303G3.6 AGAP13P MRPS6P2 RP11-402G3.5 SAG IGKJ1 TUBA3E UBE2Q2P11 RP11-392E22.5 RP11-81A22.5 AC055876.1
RP1-172N19.1 SNX18P26 XXBAC-BPG32J3.20 GCSHP3 RP11-690I21.3 RP11-100G15.12 RP11-506K19.1 SAA2-SAA4 RP11-236F9.2 TRPV5 KRT18P60 TSSK2 RPL29P23 MED28P7 PCBP2P1 UBE2L4 NOPCHAP1 UOX RP13-228J13.10 CYP4F25P RP11-343C2.9 HSFY2 PRSS51 BMS1P7 RP11-440I14.4
IGKV1D-33 RP11-106M3.2 XIRP1 HCG22 C14orf180 NIPA2P1 RP13-210D15.9 NUS1P2 RP11-119J18.1 TSSK1B FAM90A24 AC073464.7 RPL23AP87 SPDYE18 RP11-274B21.13 RPL23AP1 RP11-474N8.9 AL365273.1 FCRL5 GKN3P ENPP7P3 NUP210P3 MAB21L3 KRT37 IGKJ4
SERTM2 RP11-403I13.4 SYT14P1 SULT1A3 FGL1 SLC6A21P CICP4 CCDC122 IGKV3OR2-268 TPBGL RP3-465N24.5 AP002884.2 RP11-404P21.9 FAM187B2P CACNA1S AC027682.1 RP11-192N10.2 RP11-848G14.2 RP11-65N13.6 TTC7B OR10AB1P MRPL35P3 RP11-262H14.11 RP11-508N22.9 RGS8

Transcription factor: ZNF383 (zinc finger protein 383)
